hereditary arterial and articular multiple calcification syndrome
Homo sapiens, GenCC gene-disease validity submissions

Identifier: MONDO:0008895

Genes (1):
- NT5E (5'-nucleotidase ecto): moderate (autosomal recessive, Ambry Genetics); strong (autosomal recessive, Labcorp Genetics (formerly Invitae)) PMID:21288095 PMID:26010187; supportive (autosomal recessive, Orphanet) PMID:21288095; strong (autosomal recessive, PanelApp Australia) PMID:21288095
